Glaucomys sabrinus: curated Gene Ontology annotations
Source: UniProt-GOA
Evidence codes: ISS sequence or structural similarity

mitochondrial inner membrane (cellular component, GO:0005743)
- MT-CYB (Cytochrome b): located in, ISS
